Factor: CTCFL (CCCTC-binding factor like) (part 3 of 7)
Species: Homo sapiens
Database: GTRD 20.06
Method: at least one ChIP-seq meta-cluster of the factor in the promoter, -1000 to +100 bp from the transcription start site

Bound genes, continued:
ENSG00000227543, ENSG00000227589, ENSG00000227671, ENSG00000227702, ENSG00000227775, ENSG00000227790, ENSG00000227799, ENSG00000227803, ENSG00000227817, ENSG00000227910, ENSG00000227946, ENSG00000227959, ENSG00000228015, ENSG00000228043, ENSG00000228044, ENSG00000228065, ENSG00000228144, ENSG00000228158, ENSG00000228175, ENSG00000228201, ENSG00000228242, ENSG00000228259, ENSG00000228265, ENSG00000228274, ENSG00000228283,
ENSG00000228288, ENSG00000228293, ENSG00000228323, ENSG00000228327, ENSG00000228350, ENSG00000228393, ENSG00000228404, ENSG00000228432, ENSG00000228485, ENSG00000228506, ENSG00000228512, ENSG00000228616, ENSG00000228624, ENSG00000228702, ENSG00000228703, ENSG00000228709, ENSG00000228757, ENSG00000228782, ENSG00000228791, ENSG00000228801, ENSG00000228839, ENSG00000228933, ENSG00000228953, ENSG00000228956, ENSG00000228998,
ENSG00000229017, ENSG00000229068, ENSG00000229106, ENSG00000229107, ENSG00000229112, ENSG00000229167, ENSG00000229204, ENSG00000229237, ENSG00000229276, ENSG00000229291, ENSG00000229388, ENSG00000229421, ENSG00000229435, ENSG00000229498, ENSG00000229511, ENSG00000229519, ENSG00000229539, ENSG00000229582, ENSG00000229590, ENSG00000229647, ENSG00000229666, ENSG00000229703, ENSG00000229715, ENSG00000229766, ENSG00000229782,
ENSG00000229836, ENSG00000229862, ENSG00000229922, ENSG00000229931, ENSG00000229947, ENSG00000229970, ENSG00000230021, ENSG00000230039, ENSG00000230084, ENSG00000230091, ENSG00000230104, ENSG00000230122, ENSG00000230124, ENSG00000230142, ENSG00000230157, ENSG00000230183, ENSG00000230185, ENSG00000230216, ENSG00000230227, ENSG00000230313, ENSG00000230337, ENSG00000230385, ENSG00000230415, ENSG00000230433, ENSG00000230438,
ENSG00000230477, ENSG00000230500, ENSG00000230501, ENSG00000230515, ENSG00000230530, ENSG00000230555, ENSG00000230558, ENSG00000230618, ENSG00000230626, ENSG00000230641, ENSG00000230658, ENSG00000230690, ENSG00000230715, ENSG00000230832, ENSG00000230866, ENSG00000230899, ENSG00000230910, ENSG00000230955, ENSG00000230992, ENSG00000230997, ENSG00000231079, ENSG00000231160, ENSG00000231170, ENSG00000231187, ENSG00000231188,
ENSG00000231207, ENSG00000231208, ENSG00000231240, ENSG00000231294, ENSG00000231304, ENSG00000231328, ENSG00000231417, ENSG00000231424, ENSG00000231441, ENSG00000231466, ENSG00000231512, ENSG00000231513, ENSG00000231516, ENSG00000231544, ENSG00000231547, ENSG00000231584, ENSG00000231643, ENSG00000231703, ENSG00000231711, ENSG00000231770, ENSG00000231793, ENSG00000231808, ENSG00000231840, ENSG00000231856, ENSG00000231881,
ENSG00000231909, ENSG00000231920, ENSG00000231933, ENSG00000231937, ENSG00000231991, ENSG00000232022, ENSG00000232044, ENSG00000232065, ENSG00000232098, ENSG00000232104, ENSG00000232118, ENSG00000232142, ENSG00000232185, ENSG00000232202, ENSG00000232230, ENSG00000232298, ENSG00000232332, ENSG00000232352, ENSG00000232380, ENSG00000232412, ENSG00000232480, ENSG00000232504, ENSG00000232599, ENSG00000232600, ENSG00000232736,
ENSG00000232756, ENSG00000232788, ENSG00000232789, ENSG00000232903, ENSG00000232909, ENSG00000232912, ENSG00000232983, ENSG00000233008, ENSG00000233028, ENSG00000233058, ENSG00000233108, ENSG00000233203, ENSG00000233225, ENSG00000233246, ENSG00000233247, ENSG00000233275, ENSG00000233328, ENSG00000233352, ENSG00000233396, ENSG00000233483, ENSG00000233487, ENSG00000233509, ENSG00000233529, ENSG00000233547, ENSG00000233656,
ENSG00000233672, ENSG00000233720, ENSG00000233730, ENSG00000233797, ENSG00000233806, ENSG00000233825, ENSG00000233860, ENSG00000233871, ENSG00000233902, ENSG00000233928, ENSG00000233937, ENSG00000233975, ENSG00000234026, ENSG00000234062, ENSG00000234076, ENSG00000234177, ENSG00000234233, ENSG00000234279, ENSG00000234283, ENSG00000234336, ENSG00000234350, ENSG00000234352, ENSG00000234383, ENSG00000234426, ENSG00000234494,
ENSG00000234509, ENSG00000234521, ENSG00000234534, ENSG00000234556, ENSG00000234571, ENSG00000234629, ENSG00000234636, ENSG00000234685, ENSG00000234688, ENSG00000234690, ENSG00000234695, ENSG00000234699, ENSG00000234713, ENSG00000234775, ENSG00000234800, ENSG00000234961, ENSG00000235010, ENSG00000235013, ENSG00000235021, ENSG00000235035, ENSG00000235044, ENSG00000235058, ENSG00000235108, ENSG00000235113, ENSG00000235151,
ENSG00000235159, ENSG00000235189, ENSG00000235214, ENSG00000235237, ENSG00000235308, ENSG00000235316, ENSG00000235338, ENSG00000235354, ENSG00000235371, ENSG00000235438, ENSG00000235501, ENSG00000235510, ENSG00000235681, ENSG00000235790, ENSG00000235910, ENSG00000235924, ENSG00000235944, ENSG00000235945, ENSG00000235959, ENSG00000236008, ENSG00000236021, ENSG00000236035, ENSG00000236056, ENSG00000236107, ENSG00000236153,
ENSG00000236200, ENSG00000236255, ENSG00000236269, ENSG00000236307, ENSG00000236333, ENSG00000236352, ENSG00000236355, ENSG00000236380, ENSG00000236405, ENSG00000236491, ENSG00000236504, ENSG00000236514, ENSG00000236519, ENSG00000236527, ENSG00000236542, ENSG00000236591, ENSG00000236617, ENSG00000236658, ENSG00000236677, ENSG00000236773, ENSG00000236779, ENSG00000236816, ENSG00000236869, ENSG00000236894, ENSG00000237004,
ENSG00000237021, ENSG00000237054, ENSG00000237092, ENSG00000237126, ENSG00000237158, ENSG00000237193, ENSG00000237206, ENSG00000237265, ENSG00000237274, ENSG00000237276, ENSG00000237279, ENSG00000237298, ENSG00000237351, ENSG00000237352, ENSG00000237436, ENSG00000237438, ENSG00000237517, ENSG00000237557, ENSG00000237637, ENSG00000237661, ENSG00000237716, ENSG00000237753, ENSG00000237786, ENSG00000237836, ENSG00000237854,
ENSG00000237863, ENSG00000237879, ENSG00000237945, ENSG00000237980, ENSG00000238045, ENSG00000238058, ENSG00000238063, ENSG00000238123, ENSG00000238132, ENSG00000238141, ENSG00000238164, ENSG00000238166, ENSG00000238221, ENSG00000238225, ENSG00000238249, ENSG00000238279, ENSG00000238287, ENSG00000238290, ENSG00000238344, ENSG00000239253, ENSG00000239332, ENSG00000239445, ENSG00000239523, ENSG00000239539, ENSG00000239569,
ENSG00000239828, ENSG00000239831, ENSG00000239881, ENSG00000239899, ENSG00000239911, ENSG00000239944, ENSG00000239969, ENSG00000240006, ENSG00000240050, ENSG00000240063, ENSG00000240429, ENSG00000240524, ENSG00000240667, ENSG00000240761, ENSG00000240777, ENSG00000240790, ENSG00000240875, ENSG00000241098, ENSG00000241146, ENSG00000241318, ENSG00000241439, ENSG00000241622, ENSG00000241990, ENSG00000242073, ENSG00000242147,
ENSG00000242242, ENSG00000242262, ENSG00000242337, ENSG00000242440, ENSG00000242598, ENSG00000242756, ENSG00000242759, ENSG00000242791, ENSG00000243022, ENSG00000243024, ENSG00000243295, ENSG00000243300, ENSG00000243347, ENSG00000243479, ENSG00000243491, ENSG00000243501, ENSG00000243679, ENSG00000243766, ENSG00000243993, ENSG00000244036, ENSG00000244065, ENSG00000244153, ENSG00000244239, ENSG00000244283, ENSG00000244286,
ENSG00000244300, ENSG00000244301, ENSG00000244422, ENSG00000244513, ENSG00000244560, ENSG00000244561, ENSG00000244573, ENSG00000244619, ENSG00000244627, ENSG00000244649, ENSG00000244668, ENSG00000244879, ENSG00000245059, ENSG00000245112, ENSG00000245156, ENSG00000245281, ENSG00000245322, ENSG00000245330, ENSG00000245526, ENSG00000245552, ENSG00000245662, ENSG00000245694, ENSG00000245750, ENSG00000245904, ENSG00000245910,
ENSG00000245958, ENSG00000246095, ENSG00000246250, ENSG00000246263, ENSG00000246323, ENSG00000246334, ENSG00000246448, ENSG00000246560, ENSG00000246596, ENSG00000246627, ENSG00000246877, ENSG00000246889, ENSG00000247199, ENSG00000247317, ENSG00000247324, ENSG00000247373, ENSG00000247570, ENSG00000247699, ENSG00000247735, ENSG00000248092, ENSG00000248118, ENSG00000248121, ENSG00000248127, ENSG00000248161, ENSG00000248235,
ENSG00000248275, ENSG00000248334, ENSG00000248337, ENSG00000248480, ENSG00000248503, ENSG00000248587, ENSG00000248626, ENSG00000248727, ENSG00000248795, ENSG00000248821, ENSG00000248846, ENSG00000248903, ENSG00000248925, ENSG00000248926, ENSG00000248969, ENSG00000248993, ENSG00000248996, ENSG00000249085, ENSG00000249116, ENSG00000249129, ENSG00000249141, ENSG00000249149, ENSG00000249216, ENSG00000249240, ENSG00000249249,
ENSG00000249266, ENSG00000249330, ENSG00000249345, ENSG00000249359, ENSG00000249360, ENSG00000249421, ENSG00000249494, ENSG00000249540, ENSG00000249572, ENSG00000249650, ENSG00000249673, ENSG00000249679, ENSG00000249738, ENSG00000249740, ENSG00000249741, ENSG00000249755, ENSG00000249819, ENSG00000249820, ENSG00000249898, ENSG00000249996, ENSG00000250039, ENSG00000250061, ENSG00000250115, ENSG00000250159, ENSG00000250195,
ENSG00000250222, ENSG00000250238, ENSG00000250243, ENSG00000250264, ENSG00000250299, ENSG00000250309, ENSG00000250316, ENSG00000250339, ENSG00000250343, ENSG00000250344, ENSG00000250349, ENSG00000250385, ENSG00000250409, ENSG00000250448, ENSG00000250508, ENSG00000250519, ENSG00000250538, ENSG00000250574, ENSG00000250600, ENSG00000250613, ENSG00000250622, ENSG00000250629, ENSG00000250634, ENSG00000250644, ENSG00000250654,
ENSG00000250666, ENSG00000250692, ENSG00000250705, ENSG00000250715, ENSG00000250727, ENSG00000250762, ENSG00000250770, ENSG00000250850, ENSG00000250900, ENSG00000250910, ENSG00000250914, ENSG00000250938, ENSG00000250966, ENSG00000250999, ENSG00000251003, ENSG00000251015, ENSG00000251079, ENSG00000251112, ENSG00000251118, ENSG00000251131, ENSG00000251151, ENSG00000251161, ENSG00000251273, ENSG00000251279, ENSG00000251298,
ENSG00000251322, ENSG00000251357, ENSG00000251396, ENSG00000251405, ENSG00000251445, ENSG00000251450, ENSG00000251461, ENSG00000251535, ENSG00000251537, ENSG00000251550, ENSG00000251569, ENSG00000251583, ENSG00000251604, ENSG00000251670, ENSG00000251675, ENSG00000252139, ENSG00000252211, ENSG00000253111, ENSG00000253133, ENSG00000253172, ENSG00000253224, ENSG00000253234, ENSG00000253320, ENSG00000253379, ENSG00000253390,
ENSG00000253395, ENSG00000253434, ENSG00000253445, ENSG00000253455, ENSG00000253477, ENSG00000253483, ENSG00000253535, ENSG00000253536, ENSG00000253549, ENSG00000253552, ENSG00000253563, ENSG00000253582, ENSG00000253603, ENSG00000253606, ENSG00000253618, ENSG00000253633, ENSG00000253669, ENSG00000253695, ENSG00000253720, ENSG00000253771, ENSG00000253798, ENSG00000253819, ENSG00000253865, ENSG00000253882, ENSG00000253884,
ENSG00000253917, ENSG00000253954, ENSG00000254010, ENSG00000254027, ENSG00000254042, ENSG00000254067, ENSG00000254114, ENSG00000254244, ENSG00000254271, ENSG00000254275, ENSG00000254279, ENSG00000254333, ENSG00000254348, ENSG00000254363, ENSG00000254427, ENSG00000254454, ENSG00000254456, ENSG00000254479, ENSG00000254481, ENSG00000254483, ENSG00000254518, ENSG00000254553, ENSG00000254554, ENSG00000254610, ENSG00000254635,
ENSG00000254670, ENSG00000254678, ENSG00000254692, ENSG00000254699, ENSG00000254732, ENSG00000254762, ENSG00000254779, ENSG00000254791, ENSG00000254854, ENSG00000254860, ENSG00000254893, ENSG00000254906, ENSG00000254929, ENSG00000254973, ENSG00000254979, ENSG00000255045, ENSG00000255050, ENSG00000255052, ENSG00000255054, ENSG00000255073, ENSG00000255093, ENSG00000255104, ENSG00000255121, ENSG00000255136, ENSG00000255138,
ENSG00000255139, ENSG00000255144, ENSG00000255145, ENSG00000255159, ENSG00000255166, ENSG00000255182, ENSG00000255198, ENSG00000255234, ENSG00000255236, ENSG00000255239, ENSG00000255254, ENSG00000255267, ENSG00000255292, ENSG00000255293, ENSG00000255326, ENSG00000255330, ENSG00000255397, ENSG00000255400, ENSG00000255401, ENSG00000255432, ENSG00000255439, ENSG00000255507, ENSG00000255508, ENSG00000255513, ENSG00000255517,
ENSG00000255533, ENSG00000255568, ENSG00000255581, ENSG00000255585, ENSG00000255595, ENSG00000255663, ENSG00000255672, ENSG00000255734, ENSG00000255790, ENSG00000255835, ENSG00000255872, ENSG00000255875, ENSG00000255900, ENSG00000255921, ENSG00000255992, ENSG00000256007, ENSG00000256028, ENSG00000256030, ENSG00000256035, ENSG00000256073, ENSG00000256083, ENSG00000256164, ENSG00000256196, ENSG00000256248, ENSG00000256292,
ENSG00000256377, ENSG00000256379, ENSG00000256407, ENSG00000256500, ENSG00000256514, ENSG00000256566, ENSG00000256591, ENSG00000256594, ENSG00000256632, ENSG00000256721, ENSG00000256742, ENSG00000256825, ENSG00000256826, ENSG00000256861, ENSG00000256925, ENSG00000256950, ENSG00000256951, ENSG00000256966, ENSG00000256984, ENSG00000257052, ENSG00000257126, ENSG00000257129, ENSG00000257135, ENSG00000257155, ENSG00000257252,
ENSG00000257303, ENSG00000257319, ENSG00000257327, ENSG00000257341, ENSG00000257379, ENSG00000257433, ENSG00000257489, ENSG00000257520, ENSG00000257545, ENSG00000257599, ENSG00000257622, ENSG00000257624, ENSG00000257681, ENSG00000257718, ENSG00000257767, ENSG00000257800, ENSG00000257808, ENSG00000257818, ENSG00000257823, ENSG00000257830, ENSG00000257839, ENSG00000257921, ENSG00000258017, ENSG00000258048, ENSG00000258082,
ENSG00000258101, ENSG00000258125, ENSG00000258128, ENSG00000258173, ENSG00000258179, ENSG00000258186, ENSG00000258230, ENSG00000258253, ENSG00000258256, ENSG00000258285, ENSG00000258311, ENSG00000258325, ENSG00000258376, ENSG00000258384, ENSG00000258404, ENSG00000258446, ENSG00000258457, ENSG00000258465, ENSG00000258469, ENSG00000258503, ENSG00000258507, ENSG00000258539, ENSG00000258569, ENSG00000258570, ENSG00000258591,
ENSG00000258595, ENSG00000258611, ENSG00000258633, ENSG00000258636, ENSG00000258653, ENSG00000258655, ENSG00000258658, ENSG00000258665, ENSG00000258674, ENSG00000258691, ENSG00000258704, ENSG00000258728, ENSG00000258741, ENSG00000258743, ENSG00000258754, ENSG00000258777, ENSG00000258790, ENSG00000258851, ENSG00000258881, ENSG00000258924, ENSG00000258957, ENSG00000258967, ENSG00000258982, ENSG00000258999, ENSG00000259054,
ENSG00000259059, ENSG00000259066, ENSG00000259068, ENSG00000259088, ENSG00000259098, ENSG00000259115, ENSG00000259130, ENSG00000259132, ENSG00000259144, ENSG00000259164, ENSG00000259171, ENSG00000259205, ENSG00000259215, ENSG00000259251, ENSG00000259275, ENSG00000259285, ENSG00000259288, ENSG00000259319, ENSG00000259337, ENSG00000259338, ENSG00000259347, ENSG00000259348, ENSG00000259349, ENSG00000259353, ENSG00000259354,
ENSG00000259363, ENSG00000259424, ENSG00000259461, ENSG00000259467, ENSG00000259475, ENSG00000259522, ENSG00000259531, ENSG00000259564, ENSG00000259577, ENSG00000259579, ENSG00000259585, ENSG00000259595, ENSG00000259609, ENSG00000259685, ENSG00000259687, ENSG00000259700, ENSG00000259717, ENSG00000259738, ENSG00000259753, ENSG00000259755, ENSG00000259774, ENSG00000259784, ENSG00000259788, ENSG00000259826, ENSG00000259827,
ENSG00000259843, ENSG00000259863, ENSG00000259867, ENSG00000259910, ENSG00000259923, ENSG00000259943, ENSG00000259953, ENSG00000259990, ENSG00000260000, ENSG00000260007, ENSG00000260018, ENSG00000260051, ENSG00000260057, ENSG00000260081, ENSG00000260093, ENSG00000260101, ENSG00000260123, ENSG00000260148, ENSG00000260170, ENSG00000260173, ENSG00000260174, ENSG00000260209, ENSG00000260213, ENSG00000260219, ENSG00000260233,
ENSG00000260249, ENSG00000260274, ENSG00000260281, ENSG00000260282, ENSG00000260285, ENSG00000260308, ENSG00000260338, ENSG00000260342, ENSG00000260347, ENSG00000260352, ENSG00000260404, ENSG00000260411, ENSG00000260420, ENSG00000260430, ENSG00000260475, ENSG00000260493, ENSG00000260498, ENSG00000260519, ENSG00000260521, ENSG00000260526, ENSG00000260537, ENSG00000260549, ENSG00000260565, ENSG00000260572, ENSG00000260608,
ENSG00000260641, ENSG00000260650, ENSG00000260657, ENSG00000260669, ENSG00000260702, ENSG00000260714, ENSG00000260729, ENSG00000260735, ENSG00000260742, ENSG00000260774, ENSG00000260778, ENSG00000260806, ENSG00000260848, ENSG00000260874, ENSG00000260908, ENSG00000260924, ENSG00000260992, ENSG00000261029, ENSG00000261067, ENSG00000261071, ENSG00000261130, ENSG00000261147, ENSG00000261202, ENSG00000261215, ENSG00000261220,
ENSG00000261242, ENSG00000261420, ENSG00000261423, ENSG00000261427, ENSG00000261431, ENSG00000261459, ENSG00000261485, ENSG00000261514, ENSG00000261553, ENSG00000261559, ENSG00000261575, ENSG00000261595, ENSG00000261717, ENSG00000261804, ENSG00000261832, ENSG00000261884, ENSG00000261886, ENSG00000262001, ENSG00000262099, ENSG00000262302, ENSG00000262304, ENSG00000262481, ENSG00000262560, ENSG00000262583, ENSG00000262587,
ENSG00000262633, ENSG00000262660, ENSG00000262670, ENSG00000262681, ENSG00000262691, ENSG00000262728, ENSG00000262879, ENSG00000263020, ENSG00000263063, ENSG00000263125, ENSG00000263212, ENSG00000263237, ENSG00000263293, ENSG00000263366, ENSG00000263370, ENSG00000263627, ENSG00000263809, ENSG00000263884, ENSG00000263917, ENSG00000263934, ENSG00000263958, ENSG00000264057, ENSG00000264070, ENSG00000264138, ENSG00000264148,
ENSG00000264187, ENSG00000264246, ENSG00000264289, ENSG00000264300, ENSG00000264431, ENSG00000264443, ENSG00000264488, ENSG00000264538, ENSG00000264589, ENSG00000264668, ENSG00000264772, ENSG00000264775, ENSG00000264834, ENSG00000264860, ENSG00000264920, ENSG00000264970, ENSG00000265008, ENSG00000265028, ENSG00000265179, ENSG00000265257, ENSG00000265342, ENSG00000265451, ENSG00000265574, ENSG00000265690, ENSG00000265794,
ENSG00000265853, ENSG00000265888, ENSG00000265982, ENSG00000266036, ENSG00000266086, ENSG00000266149, ENSG00000266202, ENSG00000266302, ENSG00000266441, ENSG00000266473, ENSG00000266718, ENSG00000266824, ENSG00000266865, ENSG00000266885, ENSG00000266904, ENSG00000266929, ENSG00000266933, ENSG00000266950, ENSG00000266955, ENSG00000266969, ENSG00000266994, ENSG00000267001, ENSG00000267002, ENSG00000267059, ENSG00000267063,
ENSG00000267110, ENSG00000267120, ENSG00000267121, ENSG00000267125, ENSG00000267140, ENSG00000267142, ENSG00000267173, ENSG00000267191, ENSG00000267228, ENSG00000267239, ENSG00000267261, ENSG00000267264, ENSG00000267278, ENSG00000267280, ENSG00000267282, ENSG00000267299, ENSG00000267303, ENSG00000267312, ENSG00000267314, ENSG00000267322, ENSG00000267325, ENSG00000267334, ENSG00000267335, ENSG00000267360, ENSG00000267375,
ENSG00000267395, ENSG00000267396, ENSG00000267416, ENSG00000267422, ENSG00000267446, ENSG00000267475, ENSG00000267477, ENSG00000267506, ENSG00000267533, ENSG00000267552, ENSG00000267581, ENSG00000267582, ENSG00000267598, ENSG00000267640, ENSG00000267642, ENSG00000267658, ENSG00000267676, ENSG00000267699, ENSG00000267737, ENSG00000267740, ENSG00000267750, ENSG00000267751, ENSG00000267760, ENSG00000267778, ENSG00000267799,
ENSG00000267852, ENSG00000267858, ENSG00000267905, ENSG00000267986, ENSG00000268061, ENSG00000268107, ENSG00000268163, ENSG00000268173, ENSG00000268186, ENSG00000268230, ENSG00000268266, ENSG00000268267, ENSG00000268364, ENSG00000268400, ENSG00000268643, ENSG00000268660, ENSG00000268723, ENSG00000268750, ENSG00000268784, ENSG00000268790, ENSG00000268797, ENSG00000268823, ENSG00000268858, ENSG00000268983, ENSG00000269014,
ENSG00000269026, ENSG00000269038, ENSG00000269054, ENSG00000269118, ENSG00000269139, ENSG00000269145, ENSG00000269151, ENSG00000269242, ENSG00000269303, ENSG00000269352, ENSG00000269388, ENSG00000269403, ENSG00000269469, ENSG00000269476, ENSG00000269514, ENSG00000269533, ENSG00000269547, ENSG00000269590, ENSG00000269711, ENSG00000269737, ENSG00000269755, ENSG00000269800, ENSG00000269859, ENSG00000269921, ENSG00000269954,
ENSG00000269961, ENSG00000269968, ENSG00000270024, ENSG00000270084, ENSG00000270177, ENSG00000270299, ENSG00000270330, ENSG00000270344, ENSG00000270412, ENSG00000270419, ENSG00000270435, ENSG00000270504, ENSG00000270604, ENSG00000270607, ENSG00000270673, ENSG00000270705, ENSG00000270726, ENSG00000270729, ENSG00000270754, ENSG00000270761, ENSG00000270775, ENSG00000270799, ENSG00000270876, ENSG00000270889, ENSG00000270977,
ENSG00000270982, ENSG00000271002, ENSG00000271022, ENSG00000271040, ENSG00000271099, ENSG00000271119, ENSG00000271150, ENSG00000271181, ENSG00000271192, ENSG00000271219, ENSG00000271253, ENSG00000271269, ENSG00000271335, ENSG00000271380, ENSG00000271443, ENSG00000271474, ENSG00000271495, ENSG00000271538, ENSG00000271576, ENSG00000271581, ENSG00000271680, ENSG00000271697, ENSG00000271707, ENSG00000271711, ENSG00000271714,
ENSG00000271727, ENSG00000271741, ENSG00000271779, ENSG00000271784, ENSG00000271849, ENSG00000271855, ENSG00000271857, ENSG00000271880, ENSG00000271888, ENSG00000271918, ENSG00000271938, ENSG00000271949, ENSG00000271991, ENSG00000272057, ENSG00000272078, ENSG00000272081, ENSG00000272086, ENSG00000272104, ENSG00000272135, ENSG00000272139, ENSG00000272145, ENSG00000272146, ENSG00000272162, ENSG00000272172, ENSG00000272192,
ENSG00000272195, ENSG00000272205, ENSG00000272259, ENSG00000272269, ENSG00000272273, ENSG00000272277, ENSG00000272282, ENSG00000272297, ENSG00000272384, ENSG00000272410, ENSG00000272438, ENSG00000272459, ENSG00000272502, ENSG00000272523, ENSG00000272524, ENSG00000272525, ENSG00000272556, ENSG00000272562, ENSG00000272617, ENSG00000272645, ENSG00000272647, ENSG00000272657, ENSG00000272662, ENSG00000272663, ENSG00000272677,
ENSG00000272679, ENSG00000272692, ENSG00000272693, ENSG00000272710, ENSG00000272721, ENSG00000272734, ENSG00000272741, ENSG00000272752, ENSG00000272762, ENSG00000272772, ENSG00000272822, ENSG00000272853, ENSG00000272869, ENSG00000272888, ENSG00000272894, ENSG00000272916, ENSG00000272921, ENSG00000272931, ENSG00000272933, ENSG00000272967, ENSG00000272969, ENSG00000272980, ENSG00000272994, ENSG00000273004, ENSG00000273015,
ENSG00000273025, ENSG00000273047, ENSG00000273049, ENSG00000273106, ENSG00000273129, ENSG00000273137, ENSG00000273154, ENSG00000273155, ENSG00000273179, ENSG00000273184, ENSG00000273189, ENSG00000273217, ENSG00000273249, ENSG00000273269, ENSG00000273270, ENSG00000273297, ENSG00000273299, ENSG00000273341, ENSG00000273345, ENSG00000273432, ENSG00000273472, ENSG00000273537, ENSG00000273571, ENSG00000273596, ENSG00000273674,
ENSG00000273677, ENSG00000273734, ENSG00000273784, ENSG00000273796, ENSG00000273908, ENSG00000273961, ENSG00000273998, ENSG00000274086, ENSG00000274150, ENSG00000274259, ENSG00000274269, ENSG00000274310, ENSG00000274322, ENSG00000274397, ENSG00000274430, ENSG00000274547, ENSG00000274562, ENSG00000274605, ENSG00000274647, ENSG00000274740, ENSG00000274760, ENSG00000274798, ENSG00000274817, ENSG00000274823, ENSG00000274832,
ENSG00000274874, ENSG00000274915, ENSG00000274922, ENSG00000275038, ENSG00000275069, ENSG00000275121, ENSG00000275130, ENSG00000275198, ENSG00000275372, ENSG00000275386, ENSG00000275395, ENSG00000275406, ENSG00000275468, ENSG00000275559, ENSG00000275613, ENSG00000275630, ENSG00000275645, ENSG00000275646, ENSG00000275674, ENSG00000275693, ENSG00000275833, ENSG00000275944, ENSG00000276087, ENSG00000276089, ENSG00000276116,
ENSG00000276141, ENSG00000276185, ENSG00000276206, ENSG00000276210, ENSG00000276386, ENSG00000276528, ENSG00000276530, ENSG00000276538, ENSG00000276609, ENSG00000276678, ENSG00000276685, ENSG00000276771, ENSG00000276784, ENSG00000276805, ENSG00000276958, ENSG00000276991, ENSG00000277013, ENSG00000277103, ENSG00000277108, ENSG00000277112, ENSG00000277119, ENSG00000277129, ENSG00000277142, ENSG00000277269, ENSG00000277324,
ENSG00000277427, ENSG00000277444, ENSG00000277460, ENSG00000277466, ENSG00000277502, ENSG00000277511, ENSG00000277524, ENSG00000277583, ENSG00000277599, ENSG00000277602, ENSG00000277782, ENSG00000277830, ENSG00000277878, ENSG00000277922, ENSG00000277986, ENSG00000278013, ENSG00000278020, ENSG00000278039, ENSG00000278045, ENSG00000278050, ENSG00000278077, ENSG00000278144, ENSG00000278200, ENSG00000278234, ENSG00000278324,
ENSG00000278400, ENSG00000278531, ENSG00000278822, ENSG00000278893, ENSG00000278901, ENSG00000278915, ENSG00000278922, ENSG00000278928, ENSG00000278934, ENSG00000278952, ENSG00000278957, ENSG00000278966, ENSG00000278982, ENSG00000279014, ENSG00000279035, ENSG00000279048, ENSG00000279063, ENSG00000279066, ENSG00000279068, ENSG00000279069, ENSG00000279073, ENSG00000279075, ENSG00000279114, ENSG00000279135, ENSG00000279136,
ENSG00000279140, ENSG00000279161, ENSG00000279174, ENSG00000279198, ENSG00000279212, ENSG00000279220, ENSG00000279227, ENSG00000279243, ENSG00000279253, ENSG00000279257, ENSG00000279259, ENSG00000279271, ENSG00000279273, ENSG00000279283, ENSG00000279300, ENSG00000279306, ENSG00000279320, ENSG00000279329, ENSG00000279363, ENSG00000279369, ENSG00000279393, ENSG00000279407, ENSG00000279410, ENSG00000279422, ENSG00000279444,
ENSG00000279446, ENSG00000279472, ENSG00000279491, ENSG00000279498, ENSG00000279504, ENSG00000279539, ENSG00000279584, ENSG00000279601, ENSG00000279602, ENSG00000279605, ENSG00000279609, ENSG00000279611, ENSG00000279613, ENSG00000279617, ENSG00000279631, ENSG00000279641, ENSG00000279650, ENSG00000279672, ENSG00000279673, ENSG00000279689, ENSG00000279691, ENSG00000279692, ENSG00000279698, ENSG00000279708, ENSG00000279725
